# mmu-miR-16-5p

Organism: Mus musculus
Source: Enrichr library miRTarBase 2017
Set type: experimentally supported targets of a microRNA
Resource: http://mirtarbase.mbc.nctu.edu.tw/

Genes (42):
Angel1, App, Arl2, Armcx6, Bcl11b, Bcl2, Bcl2l2, Bicd1, Bri3bp, Cadm1, Ccnd1, Ccne1, Ccnt2, Cd274, Cd40, Creb5, Ddx19b, Dhdh, Erlin2, Fbxo21, Fgd4, Fgf2, Idua, Irgq, Itgav,
Jag1, Jun, Klc1, Mapkap1, Mdm4, Nucleolin, Pacsin2, Pomk, Rnf168, Slc6a4, Sorcs2, Spsb4, Tacc1, Tifab, Trim2, Vegfa, Wnt3a
